negative regulation of secretion by cell
Mus musculus, miEAA, miRPathDB GO Biological process mature

microRNAs (5):
- mmu-miR-151-3p
- mmu-miR-1a-3p
- mmu-miR-206-3p
- mmu-miR-378b
- mmu-miR-463-3p
